# regulation of complement activation

Organism: Homo sapiens
Source: Gene Ontology annotations
Aspect: biological process
Evidence codes: IBA biological aspect of ancestor; IDA direct assay; IEA electronic annotation

Any process that modulates the frequency, rate or extent of complement activation.

Genes annotated directly (9):
- C1QBP (complement C1q binding protein): involved in, IDA PMID:8195709
- C3 (complement C3): involved in, IDA PMID:6225800
- CD55 (CD55 molecule (Cromer blood group)): acts upstream of or within, IDA PMID:25284781 | involved in, IEA
- CD59 (CD59 molecule (CD59 blood group)): acts upstream of or within, IDA PMID:25284781
- CD5L (CD5 molecule like): involved in, IBA
- CFH (complement factor H): acts upstream of or within, IDA PMID:25284781 | involved in, IEA
- CR1 (complement C3b/C4b receptor 1 (Knops blood group)): involved in, IEA
- CR1L (complement C3b/C4b receptor 1 like): acts upstream of or within, IDA PMID:25284781 | involved in, IEA
- SUSD4 (sushi domain containing 4): involved in, IDA PMID:23482636; IEA

Shown not to apply (1):
- PHB2 (prohibitin 2): involved in, IDA PMID:17070910

Complexes and other annotated entities (1):
- Complement C3b complex: involved in, IDA PMID:6225800

Further genes annotated to more specific terms (19):
- TREM2 (triggering receptor expressed on myeloid cells 2)
- IL1B (interleukin 1 beta)
- C4BPB (complement component 4 binding protein beta)
- CFI (complement factor I)
- PHB1 (prohibitin 1)
- MIR520B (microRNA 520b)
- C4BPA (complement component 4 binding protein alpha)
- CFHR1 (complement factor H related 1)
- CD46 (CD46 molecule)
- CFHR5 (complement factor H related 5)
- CLU (clusterin)
- CFHR2 (complement factor H related 2)
- CFP (complement factor properdin)
- A2M (alpha-2-macroglobulin)
- MASP1 (MBL associated serine protease 1)
- MIR520E (microRNA 520e)
- VSIG4 (V-set and immunoglobulin domain containing 4)
- CR2 (complement C3d receptor 2)
- SERPING1 (serpin family G member 1)

Identifier: GO:0030449
Synonyms: regulation of complement cascade
Parent terms: is a regulation of immune effector process; is a regulation of humoral immune response
Regulates: regulates complement activation
Child terms with annotated genes: regulation of complement activation, lectin pathway (2); regulation of activation of membrane attack complex (4); regulation of complement activation, classical pathway (8); regulation of complement activation, alternative pathway (9); negative regulation of complement activation (14); positive regulation of complement activation (11)
